# Alkhumra hemorrhagic fever virus anchored core protein C

Organism: Homo sapiens
Source: Enrichr library Virus-Host PPI P-HIPSTer 2020
Set type: human proteins that interact, or are predicted to interact, with a virus or viral protein
Resource: http://phipster.org/

Genes (39):
- APP (amyloid beta precursor protein)
- AR (androgen receptor)
- ARHGEF4 (Rho guanine nucleotide exchange factor 4)
- BAG3 (BAG cochaperone 3)
- BRCA1 (BRCA1 DNA repair associated)
- CALM1 (calmodulin 1)
- CBL (Cbl proto-oncogene)
- CDK2 (cyclin dependent kinase 2)
- CLTC (clathrin heavy chain)
- CSNK2A1 (casein kinase 2 alpha 1)
- CTNNB1 (catenin beta 1)
- CUL1 (cullin 1)
- EGFR (epidermal growth factor receptor)
- ESR1 (estrogen receptor 1)
- EZR (ezrin)
- GSK3B (glycogen synthase kinase 3 beta)
- HSPA4 (heat shock protein family A (Hsp70) member 4)
- MSN (moesin)
- NBR1 (NBR1 autophagy cargo receptor)
- NCOR1 (nuclear receptor corepressor 1)
- POU3F1 (POU class 3 homeobox 1)
- PSMD1 (proteasome 26S subunit, non-ATPase 1)
- PXN (paxillin)
- RARA (retinoic acid receptor alpha)
- RPL13 (ribosomal protein L13)
- SFN (stratifin)
- SNX1 (sorting nexin 1)
- STAT3 (signal transducer and activator of transcription 3)
- TNNI1 (troponin I1, slow skeletal type)
- TRIM28 (tripartite motif containing 28)
- VARS1 (valyl-tRNA synthetase 1)
- YWHAB (tyrosine 3-monooxygenase/tryptophan 5-monooxygenase activation protein beta)
- YWHAE (tyrosine 3-monooxygenase/tryptophan 5-monooxygenase activation protein epsilon)
- YWHAG (tyrosine 3-monooxygenase/tryptophan 5-monooxygenase activation protein gamma)
- YWHAH (tyrosine 3-monooxygenase/tryptophan 5-monooxygenase activation protein eta)
- YWHAQ (tyrosine 3-monooxygenase/tryptophan 5-monooxygenase activation protein theta)
- YWHAZ (tyrosine 3-monooxygenase/tryptophan 5-monooxygenase activation protein zeta)
- ZNF263 (zinc finger protein 263)
- ZSCAN16 (zinc finger and SCAN domain containing 16)
